# Signaling by ALK in cancer

Organism: Homo sapiens
Source: Harmonizome dataset Reactome Pathways 2024
Set type: pathway
Association: protein-pathway associations from curated pathways
Measurement: association by literature curation

Genes (92):
AGO1, AGO2, AGO3, AGO4, ALK, ATIC, BCL11A, BCL2A1, BIRC6, CARS1, CCNB1, CDKN1A, CEBPB, CLTC, CUL1, DCTN1, DNMT1, EEF1G, EIF2AK3, EML4, FN1, FOXM1, FRS2, FRS3, GCC2,
GRB2, GZMB, HDAC1, HIP1, ICOS, IL10, IL10RA, IL22, IRF4, IRS1, JUN, JUNB, KIF5B, KLC1, LMO7, MAPK1, MAPK3, MAPK8, MAPK9, MCL1, MDM2, MECP2, MOV10, MSN, MYH9,
NOTCH1, NPM1, PIK3CA, PIK3CB, PIK3R1, PIK3R2, PLCG1, PPFIBP1, PPM1B, PRF1, PRKAR1A, PTPN6, RANBP2, RB1, RBX1, RNF213, RPS27A, RPS6, RRBP1, SEC31A, SHC1, SKP1, SQSTM1, STAT1, STAT3,
STAT5A, STRN, TFG, TNRC6C, TP53, TPM3, TPM4, TPR, TWIST1, TYK2, UBA52, UBB, UBC, VCL, WDCP, ZAP70, ZC3HC1

Link: https://reactome.org/PathwayBrowser/#/R-HSA-9700206
